Organism: Homo sapiens
Source: Harmonizome dataset GO Cellular Component Annotations 2025
Set type: cellular component
Association: gene-cellular component associations from curated gene annotations
Measurement: association by literature curation

Genes (17):
TPCN2, TH, GPR143, RAB27A, ATP7A, MREG, OCA2, TYRP1, ABCB6, BACE2, PMEL, SLC45A2, DCT, TYR, RAB32, MLANA, RAB38

Set: melanosome membrane
The lipid bilayer surrounding a melanosome. (Gene Ontology, GO_0033162)
Link: http://amigo.geneontology.org/amigo/term/GO:0033162
